Organism: Homo sapiens
Source: Enrichr library Rummagene kinases
Set type: gene sets mined from supplementary tables of open-access papers
Resource: https://rummagene.com/

Genes (135):
- AARS1 (alanyl-tRNA synthetase 1)
- ABCD3 (ATP binding cassette subfamily D member 3)
- ACSL1 (acyl-CoA synthetase long chain family member 1)
- ACSM1 (acyl-CoA synthetase medium chain family member 1)
- ADAM21 (ADAM metallopeptidase domain 21)
- ADCY1 (adenylate cyclase 1)
- AGBL2 (AGBL carboxypeptidase 2)
- ANGPTL2 (angiopoietin like 2)
- ANKRD11 (ankyrin repeat domain 11)
- ARL2 (ARF like GTPase 2)
- ARL4C (ARF like GTPase 4C)
- ATG9A (autophagy related 9A)
- ATP1B1 (ATPase Na+/K+ transporting subunit beta 1)
- BAALC (BAALC binder of MAP3K1 and KLF4)
- BCKDHB (branched chain keto acid dehydrogenase E1 subunit beta)
- BRD7 (bromodomain containing 7)
- CABYR (calcium binding tyrosine phosphorylation regulated)
- CASD1 (CAS1 domain sialic acid O acetyltransferase 1)
- CFAP20 (cilia and flagella associated protein 20)
- CIAPIN1 (cytokine induced apoptosis inhibitor 1)
- COQ9 (coenzyme Q9)
- CSNK2A2 (casein kinase 2 alpha 2)
- DDAH1 (dimethylarginine dimethylaminohydrolase 1)
- DDO (D-aspartate oxidase)
- DDX19A (DEAD-box helicase 19A)
- DDX28 (DEAD-box helicase 28)
- DHX38 (DEAH-box helicase 38)
- DNAAF8 (dynein axonemal assembly factor 8)
- DNAH7 (dynein axonemal heavy chain 7)
- DNAI4 (dynein axonemal intermediate chain 4)
- DNAI7 (dynein axonemal intermediate chain 7)
- DNAJA2 (DnaJ heat shock protein family (Hsp40) member A2)
- DOC2A (double C2 domain alpha)
- DPP4 (dipeptidyl peptidase 4)
- DRC3 (dynein regulatory complex subunit 3)
- DUS2 (dihydrouridine synthase 2)
- DYNC1LI2 (dynein cytoplasmic 1 light intermediate chain 2)
- DYRK2 (dual specificity tyrosine phosphorylation regulated kinase 2)
- E2F4 (E2F transcription factor 4)
- ERBB4 (erb-b2 receptor tyrosine kinase 4)
- ETNPPL (ethanolamine-phosphate phospho-lyase)
- FBXL2 (F-box and leucine rich repeat protein 2)
- FBXO31 (F-box protein 31)
- FLNC (filamin C)
- FOLR2 (folate receptor beta)
- FOLR3 (folate receptor gamma)
- FTL (ferritin light chain)
- FUCA1 (alpha-L-fucosidase 1)
- GDPD5 (glycerophosphodiester phosphodiesterase domain containing 5)
- GLG1 (golgi glycoprotein 1)
- GP2 (glycoprotein 2)
- GPRC5B (G protein-coupled receptor class C group 5 member B)
- HS3ST2 (heparan sulfate-glucosamine 3-sulfotransferase 2)
- IGFALS (insulin like growth factor binding protein acid labile subunit)
- IQCK (IQ motif containing K)
- IZUMO4 (IZUMO family member 4)
- KARS1 (lysyl-tRNA synthetase 1)
- KCNB1 (potassium voltage-gated channel subfamily B member 1)
- KIF5C (kinesin family member 5C)
- LMAN2L (lectin, mannose binding 2 like)
- MAP4K4 (mitogen-activated protein kinase kinase kinase kinase 4)
- MARCO (macrophage receptor with collagenous structure)
- MEAK7 (MTOR associated protein MEAK7)
- MINDY1 (MINDY lysine 48 deubiquitinase 1)
- MKNK2 (MAPK interacting serine/threonine kinase 2)
- MLXIP (MLX interacting protein)
- MMP15 (matrix metallopeptidase 15)
- MPPE1 (metallophosphoesterase 1)
- MREG (melanoregulin)
- MRPS30 (mitochondrial ribosomal protein S30)
- MSH3 (mutS homolog 3)
- MYB (MYB proto-oncogene, transcription factor)
- MYCBP (MYC binding protein)
- NAT1 (N-acetyltransferase 1)
- NAT2 (N-acetyltransferase 2)
- NIP7 (nucleolar pre-rRNA processing protein NIP7)
- NMB (neuromedin B)
- NME5 (NME/NM23 family member 5)
- NRBF2 (nuclear receptor binding factor 2)
- NUP93 (nucleoporin 93)
- OSGEPL1 (O-sialoglycoprotein endopeptidase like 1)
- PARD6B (par-6 family cell polarity regulator beta)
- PCM1 (pericentriolar material 1)
- PCSK6 (proprotein convertase subtilisin/kexin type 6)
- PCTP (phosphatidylcholine transfer protein)
- PDCD4 (programmed cell death 4)
- PIERCE1 (piercer of microtubule wall 1)
- PIGB (phosphatidylinositol glycan anchor biosynthesis class B)
- PIGV (phosphatidylinositol glycan anchor biosynthesis class V)
- PIM1 (Pim-1 proto-oncogene, serine/threonine kinase)
- PLA2G3 (phospholipase A2 group III)
- PLTP (phospholipid transfer protein)
- PLXND1 (plexin D1)
- PMAIP1 (phorbol-12-myristate-13-acetate-induced protein 1)
- POLI (DNA polymerase iota)
- POLR2C (RNA polymerase II subunit C)
- PRG2 (proteoglycan 2, pro eosinophil major basic protein)
- PSKH1 (protein serine kinase H1)
- PSMD7 (proteasome 26S subunit, non-ATPase 7)
- RALGPS1 (Ral GEF with PH domain and SH3 binding motif 1)
- RBKS (ribokinase)
- REEP1 (receptor accessory protein 1)
- RHBDL1 (rhomboid like 1)
- RNF2 (ring finger protein 2)
- SCUBE2 (signal peptide, CUB domain and EGF like domain containing 2)
- SETD6 (SET domain containing 6, protein lysine methyltransferase)
- SF3B3 (splicing factor 3b subunit 3)
- SLC2A14 (solute carrier family 2 member 14)
- SLC2A3 (solute carrier family 2 member 3)
- SLC35C1 (solute carrier family 35 member C1)
- SLC6A4 (solute carrier family 6 member 4)
- SLC7A6 (solute carrier family 7 member 6)
- SLC9A6 (solute carrier family 9 member A6)
- SNX24 (sorting nexin 24)
- ST7L (suppression of tumorigenicity 7 like)
- TBC1D2B (TBC1 domain family member 2B)
- TCF25 (TCF25 ribosome quality control complex subunit)
- TEKT2 (tektin 2)
- THAP11 (THAP domain containing 11)
- TMEM260 (transmembrane protein 260)
- TMEM268 (transmembrane protein 268)
- TMOD2 (tropomodulin 2)
- TXNL4B (thioredoxin like 4B)
- ULK4 (unc-51 like kinase 4)
- USH2A (usherin)
- VAT1 (vesicle amine transport 1)
- VPS35 (VPS35 retromer complex component)
- WDR59 (WD repeat domain 59)
- WHRN (whirlin)
- YBX1 (Y-box binding protein 1)
- ZDHHC7 (zDHHC palmitoyltransferase 7)
- ZMYND10 (zinc finger MYND-type containing 10)
- ZNF236 (zinc finger protein 236)
- ZNF493 (zinc finger protein 493)
- ZNF600 (zinc finger protein 600)

Set: PMC4609150-13073 2015 228 MOESM2 ESM.xlsx-AKT1-Gene AKT1
Study: PMC4609150
